Favorable prognostic genes in Cervical Squamous Cell Carcinoma and Endocervical Adenocarcinoma (TCGA)
Homo sapiens, Human Protein Atlas

Genes (396):
- ACAP1: (potential, p 7.24e-4)
- ACKR1: (potential, p 6.37e-5)
- ACOT4: (potential, p 3.19e-4)
- ACTG1: (potential, p 9.19e-5)
- ACYP1: (potential, p 3.86e-4)
- ADCY5: (potential, p 3.19e-4)
- AIF1: (potential, p 6.65e-4)
- AK8 (adenylate kinase 8): (potential, p 4.06e-4)
- AKAP9: (potential, p 9.75e-4)
- ALDH1A1: (potential, p 2.97e-4)
- ALOX12B: (potential, p 8.73e-5)
- ALOX15: (potential, p 1.57e-4)
- ALOXE3: (potential, p 1.78e-4)
- ANAPC2: (potential, p 3.48e-4)
- ANK2 (ankyrin 2): (potential, p 7.08e-5)
- ANKRD34B: (potential, p 9.97e-5)
- ANKS1B (ankyrin repeat and sterile alpha motif domain containing 1B): (potential, p 8.31e-5)
- APOBEC3B: (potential, p 5.56e-5)
- APOBEC3G: (potential, p 3.36e-4)
- APOLTP: (potential, p 4.21e-4)
- APOO: (potential, p 8.54e-4)
- AQP5: (potential, p 1.05e-4)
- ARHGAP15: (potential, p 4.24e-4)
- ARHGAP9: (potential, p 4.24e-4)
- ARL3: (potential, p 9.09e-4)
- ASF1B: (potential, p 8.46e-4)
- ATG14: (potential, p 2.55e-4)
- ATP2A3: (potential, p 2.27e-4)
- ATP5MC1: (potential, p 3.53e-5)
- ATP5ME (ATP synthase membrane subunit e): (potential, p 3.66e-4)
- B9D2: (potential, p 1.95e-4)
- BANK1: (potential, p 1.44e-5)
- BCL2L14: (potential, p 3.99e-4)
- BCO1: (potential, p 7.49e-4)
- BEST1: (potential, p 2.75e-4)
- BIRC7 (baculoviral IAP repeat containing 7): (potential, p 7.14e-4)
- BLVRB: (potential, p 3.06e-4)
- BMP3 (bone morphogenetic protein 3): (potential, p 3.35e-4)
- BTK: (potential, p 3.57e-4)
- C17orf114: (potential, p 3.45e-6)
- C19orf38 (chromosome 19 open reading frame 38): (potential, p 6.29e-7)
- C5: (potential, p 8.56e-4)
- C7orf57: (potential, p 8.81e-4)
- CACNG6: (potential, p 7.35e-4)
- CAMP: (potential, p 3.20e-4)
- CARMIL2: (potential, p 3.45e-4)
- CCL15: (potential, p 3.43e-4)
- CCL19: (potential, p 1.44e-7)
- CCL4L2: (potential, p 6.45e-4)
- CCR6: (potential, p 3.30e-4)
- CCR7: (potential, p 1.71e-5)
- CD1E: (potential, p 9.58e-5)
- CD3E (CD3 epsilon subunit of T-cell receptor complex): (potential, p 2.43e-4)
- CD6: (potential, p 7.70e-5)
- CD79B: (potential, p 3.09e-4)
- CD96: (potential, p 7.56e-4)
- CDH23: (potential, p 5.49e-4)
- CEACAM3: (potential, p 9.44e-4)
- CENPM: (potential, p 9.68e-6)
- CENPP (centromere protein P): (potential, p 3.05e-5)
- CENPS: (potential, p 3.94e-4)
- CENPU: (potential, p 7.51e-4)
- CENPW: (potential, p 7.79e-4)
- CERS1: (potential, p 3.31e-4)
- CETN2: (potential, p 6.63e-4)
- CFAP45: (potential, p 2.24e-4)
- CFAP73: (potential, p 7.65e-5)
- CHCHD10: (potential, p 1.78e-4)
- CIAO3: (potential, p 1.35e-5)
- CIMAP1C: (potential, p 9.36e-4)
- CISD3: (potential, p 1.04e-4)
- CKMT1A: (potential, p 2.97e-4)
- CKMT1B (creatine kinase, mitochondrial 1B): (potential, p 6.90e-5)
- CLDN14: (potential, p 3.29e-4)
- CLDN22: (potential, p 9.49e-4)
- CLDN3: (potential, p 6.55e-4)
- CLDN5: (potential, p 5.01e-4)
- CLDND2: (potential, p 7.45e-4)
- CLEC2D: (potential, p 8.47e-4)
- CLEC3B: (potential, p 1.99e-5)
- CLEC4A (C-type lectin domain family 4 member A): (potential, p 6.05e-4)
- CLUL1: (potential, p 8.69e-4)
- CNIH2 (cornichon family AMPA receptor auxiliary protein 2): (potential, p 1.43e-4)
- COMMD1: (potential, p 3.80e-4)
- COMMD4: (potential, p 8.69e-5)
- COQ4: (potential, p 1.30e-4)
- CORT: (potential, p 1.50e-4)
- COX4I2: (potential, p 1.91e-4)
- COX6A2: (potential, p 6.20e-4)
- COX7A1 (cytochrome c oxidase subunit 7A1): (potential, p 7.02e-4)
- COX7B: (potential, p 2.58e-5)
- COX8A: (potential, p 2.36e-4)
- CRTAM: (potential, p 1.38e-4)
- CSAG2: (potential, p 1.53e-4)
- CSF2RA: (potential, p 1.75e-4)
- CXCL14: (potential, p 2.83e-4)
- CYP4F12: (potential, p 1.50e-4)
- CYSLTR1: (potential, p 2.20e-4)
- DAPL1: (potential, p 7.58e-4)
- DECR1: (potential, p 3.29e-4)
- DERL3: (potential, p 5.85e-6)
- DGCR6L (DiGeorge syndrome critical region gene 6 like): (potential, p 3.41e-4)
- DHDH: (potential, p 3.02e-4)
- DHRS4L2 (dehydrogenase/reductase 4 like 2): (potential, p 2.18e-4)
- DMRT2 (doublesex and mab-3 related transcription factor 2): (potential, p 7.33e-4)
- DNAI7: (potential, p 7.89e-4)
- DNASE1L2: (potential, p 2.49e-4)
- DPEP2 (dipeptidase 2): (potential, p 1.51e-5)
- DUOX1: (potential, p 7.74e-4)
- DYNLT2B (dynein light chain Tctex-type 2B): (potential, p 2.67e-4)
- EAF2: (potential, p 1.02e-4)
- ECI1: (potential, p 3.16e-4)
- EIF3CL (eukaryotic translation initiation factor 3 subunit C like): (potential, p 7.00e-4)
- EIF3K: (potential, p 2.46e-5)
- ELP5: (potential, p 6.46e-4)
- EMX2: (potential, p 1.53e-4)
- ENSG00000258674: (potential, p 1.04e-4)
- ENSG00000272104: (potential, p 1.25e-4)
- ENSG00000282988: (potential, p 5.77e-4)
- ENSG00000284554: (potential, p 1.52e-4)
- ESS2: (potential, p 7.50e-4)
- FAHD2A: (potential, p 2.93e-4)
- FAHD2B: (potential, p 5.37e-4)
- FAIM2: (potential, p 1.59e-4)
- FAM228A: (potential, p 8.93e-4)
- FBXO25: (potential, p 7.40e-4)
- FERMT3: (potential, p 7.89e-4)
- FH: (potential, p 4.63e-4)
- FMC1: (potential, p 4.43e-4)
- FMO3: (potential, p 8.14e-4)
- FOXD3: (potential, p 1.72e-6)
- FOXH1: (potential, p 5.34e-4)
- FOXP3: (potential, p 3.29e-4)
- FRAT1: (potential, p 5.92e-4)
- FXYD1: (potential, p 5.06e-4)
- FXYD2: (potential, p 9.17e-4)
- GABARAP: (potential, p 1.53e-4)
- GAD1: (potential, p 5.23e-4)
- GCNT2: (potential, p 1.21e-4)
- GCNT4: (potential, p 3.55e-4)
- GIMAP4: (potential, p 6.16e-4)
- GLB1L: (potential, p 4.11e-4)
- GLUL: (potential, p 9.17e-5)
- GNA14: (potential, p 8.88e-4)
- GPHRB: (potential, p 8.45e-4)
- GPR171: (potential, p 2.34e-4)
- GSDMB (gasdermin B): (potential, p 4.38e-6)
- GZMK: (potential, p 3.64e-4)
- H1-2: (potential, p 9.10e-4)
- H1-3: (potential, p 2.88e-4)
- H1-5: (potential, p 9.40e-6)
- H2BC11 (H2B clustered histone 11): (potential, p 1.85e-4)
- H2BC18: (potential, p 9.88e-4)
- H2BC9: (potential, p 5.42e-4)
- H3C10: (potential, p 8.82e-4)
- H4C12: (potential, p 6.77e-4)
- HADHA: (potential, p 1.14e-6)
- HAMP: (potential, p 1.73e-5)
- HAUS7: (potential, p 3.26e-5)
- HAUS8: (potential, p 2.57e-4)
- HENMT1: (potential, p 1.48e-4)
- HEXD (hexosaminidase D): (potential, p 1.88e-4)
- HMCN2 (hemicentin 2): (potential, p 3.12e-6)
- HMGN2: (potential, p 3.47e-5)
- HMX2: (potential, p 1.65e-4)
- HOGA1: (potential, p 5.19e-4)
- HRAS: (potential, p 1.08e-5)
- HS3ST6: (potential, p 3.01e-4)
- HSPA14: (potential, p 6.08e-4)
- ICOS: (potential, p 4.60e-4)
- IFI30: (potential, p 8.16e-5)
- IFT25: (potential, p 5.76e-4)
- IFT43: (potential, p 7.64e-4)
- IGHA2: (potential, p 6.50e-5)
- IGHG2: (potential, p 3.62e-5)
- IGHM: (potential, p 3.70e-4)
- IGHV1-24: (potential, p 8.04e-4)
- IGKV2D-29: (potential, p 9.54e-4)
- IGLC7: (potential, p 1.59e-4)
- IGLV3-9: (potential, p 9.58e-5)
- IGLV4-69: (potential, p 1.86e-4)
- IGLV7-43: (potential, p 9.05e-5)
- IGLV8-61: (potential, p 1.23e-4)
- IL12A: (potential, p 8.32e-4)
- IL34 (interleukin 34): (potential, p 1.69e-4)
- INA: (potential, p 2.37e-4)
- INTS4: (potential, p 9.84e-4)
- INTS6L (integrator complex subunit 6 like): (potential, p 7.19e-4)
- ITGB3BP: (potential, p 6.90e-4)
- KCTD13: (potential, p 2.34e-5)
- KEL: (potential, p 2.19e-4)
- KIF22: (potential, p 8.51e-4)
- KIF9: (potential, p 3.51e-7)
- KLRB1: (potential, p 2.67e-4)
- KRT4: (potential, p 6.05e-5)
- LAGE3: (potential, p 6.95e-4)
- LAT: (potential, p 9.44e-4)
- LGI4: (potential, p 5.43e-4)
- LOC112694756 (uncharaterized LOC112694756): (potential, p 9.93e-4)
- LRRC46 (leucine rich repeat containing 46): (potential, p 5.86e-4)
- LSM7: (potential, p 5.30e-4)
- LURAP1: (potential, p 9.54e-5)
- LY9: (potential, p 4.94e-4)
- MAJIN (membrane anchored junction protein): (potential, p 4.27e-4)
- MALSU1: (potential, p 1.77e-4)
- MAP2K2: (potential, p 1.87e-4)
- MAP4K1: (potential, p 5.27e-4)
- MED27: (potential, p 2.63e-6)
- MEF2B: (potential, p 1.78e-4)
- MEI1: (potential, p 1.45e-7)
- MEIS2: (potential, p 2.44e-5)
- MERTK (MER proto-oncogene, tyrosine kinase): (potential, p 8.83e-4)
- MFSD1: (potential, p 3.52e-4)
- MLIP: (potential, p 1.68e-4)
- MRPL23: (potential, p 7.26e-5)
- MRPL27: (potential, p 7.66e-4)
- MRPS11: (potential, p 7.25e-7)
- MS4A1: (potential, p 4.40e-5)
- MS4A4A: (potential, p 1.80e-4)
- MTHFS: (potential, p 6.60e-4)
- MTX1 (metaxin 1): (potential, p 1.91e-4)
- MUC5B: (potential, p 8.93e-4)
- MYEOV: (potential, p 3.96e-5)
- MYH7B: (potential, p 5.55e-6)
- NAA38: (potential, p 6.80e-5)
- NCAPH2: (potential, p 3.72e-4)
- NDUFA1: (potential, p 1.84e-4)
- NDUFA11: (potential, p 5.46e-4)
- NDUFA13 (NADH:ubiquinone oxidoreductase subunit A13): (potential, p 5.60e-4)
- NDUFA7: (potential, p 4.60e-4)
- NDUFB1: (potential, p 1.32e-5)
- NDUFB4: (potential, p 4.81e-4)
- NDUFB7: (potential, p 1.16e-4)
- NDUFS4: (potential, p 5.22e-6)
- NDUFS7: (potential, p 6.63e-4)
- NDUFS8 (NADH:ubiquinone oxidoreductase core subunit S8): (potential, p 6.94e-4)
- NEURL2: (potential, p 1.84e-4)
- NGB: (potential, p 5.36e-4)
- NMRAL1: (potential, p 5.13e-5)
- NPTXR: (potential, p 6.21e-4)
- NQO2: (potential, p 4.83e-4)
- NSMCE4A: (potential, p 8.53e-4)
- NUPR2: (potential, p 2.89e-5)
- OCEL1: (potential, p 4.46e-4)
- OVOL2: (potential, p 7.16e-4)
- OXLD1: (potential, p 5.61e-4)
- P2RY8: (potential, p 8.16e-4)
- PCNA: (potential, p 3.89e-4)
- PCP2: (potential, p 3.27e-4)
- PDE6B: (potential, p 1.32e-4)
- PDK4: (potential, p 2.77e-4)
- PDZD4: (potential, p 6.87e-5)
- PEX39: (potential, p 6.73e-4)
- PIERCE1: (potential, p 8.94e-4)
- PLA1A: (potential, p 1.24e-5)
- PLA2G3: (potential, p 6.78e-5)
- PLAAT2: (potential, p 4.31e-4)
- PLAAT4 (phospholipase A and acyltransferase 4): (potential, p 6.83e-4)
- PLAC9 (placenta associated 9): (potential, p 5.59e-4)
- PLD4: (potential, p 1.81e-4)
- PMM1: (potential, p 5.81e-5)
- PNPLA3: (potential, p 9.43e-4)
- POLR2J: (potential, p 2.50e-4)
- POLRMT: (potential, p 2.57e-6)
- POU2F3: (potential, p 2.48e-5)
- PPOX: (potential, p 3.58e-4)
- PRDX2: (potential, p 4.23e-4)
- PSTPIP1: (potential, p 3.83e-5)
- PTPRZ1: (potential, p 9.67e-4)
- PTTG1 (PTTG1 regulator of sister chromatid separation, securin): (potential, p 2.55e-4)
- PYHIN1: (potential, p 2.74e-4)
- RAB33A: (potential, p 2.33e-4)
- RABL2A: (potential, p 3.49e-4)
- RAD23A: (potential, p 4.96e-4)
- RAD9B: (potential, p 6.73e-4)
- RBIS: (potential, p 7.55e-4)
- RBX1: (potential, p 9.47e-5)
- REM1: (potential, p 2.86e-5)
- RENBP: (potential, p 2.42e-5)
- RGL4: (potential, p 5.68e-4)
- RIBC1: (potential, p 5.32e-4)
- RNASEH2A (ribonuclease H2 subunit A): (potential, p 3.94e-4)
- RNF25: (potential, p 4.59e-4)
- ROMO1: (potential, p 1.29e-4)
- ROPN1B: (potential, p 8.33e-4)
- RPA3: (potential, p 1.83e-4)
- RPH3AL (rabphilin 3A like (without C2 domains)): (potential, p 5.88e-5)
- RPL10A: (potential, p 2.27e-4)
- RPL24: (potential, p 2.33e-4)
- RPL35A: (potential, p 1.84e-4)
- RPL36AL: (potential, p 6.22e-4)
- RPL39: (potential, p 1.63e-4)
- RPL9: (potential, p 2.64e-5)
- RPS29: (potential, p 4.15e-4)
- RPSA: (potential, p 3.57e-4)
- S100A5: (potential, p 2.95e-4)
- S1PR4: (potential, p 1.77e-6)
- SAMD3: (potential, p 6.80e-5)
- SARNP (SAP domain containing ribonucleoprotein): (potential, p 6.42e-4)
- SCNN1B: (potential, p 8.52e-4)
- SCUBE2: (potential, p 9.46e-5)
- SEC22B: (potential, p 7.76e-4)
- SEC61B (SEC61 translocon subunit beta): (potential, p 3.35e-4)
- SELL: (potential, p 9.69e-4)
- SEPTIN1: (potential, p 2.21e-4)
- SGF29: (potential, p 3.62e-4)
- SH2D1A: (potential, p 8.22e-4)
- SHE: (potential, p 1.44e-4)
- SHLD2: (potential, p 4.75e-4)
- SIM2: (potential, p 5.67e-4)
- SIVA1: (potential, p 3.34e-4)
- SIX1: (potential, p 4.67e-4)
- SLA2: (potential, p 1.07e-4)
- SLAMF1: (potential, p 7.93e-4)
- SLC16A11: (potential, p 1.68e-5)
- SLC25A38: (potential, p 3.99e-4)
- SLC25A5: (potential, p 1.22e-4)
- SLC2A8 (solute carrier family 2 member 8): (potential, p 3.66e-5)
- SLIRP: (potential, p 1.66e-5)
- SLX1B: (potential, p 4.27e-5)
- SMDT1: (potential, p 4.68e-5)
- SMN2: (potential, p 7.02e-4)
- SMTNL2: (potential, p 6.42e-4)
- SNAI3: (potential, p 9.90e-6)
- SNRNP25: (potential, p 7.40e-6)
- SNRPB: (potential, p 3.53e-4)
- SP140: (potential, p 7.66e-6)
- SPACA4: (potential, p 4.57e-4)
- SPEF1: (potential, p 6.81e-4)
- SPMIP6: (potential, p 1.38e-4)
- STX8: (potential, p 7.34e-4)
- SULT1A3: (potential, p 1.13e-4)
- SURF1: (potential, p 2.80e-4)
- SYCE2: (potential, p 2.21e-5)
- TACR2 (tachykinin receptor 2): (potential, p 3.82e-4)
- TAF7L: (potential, p 7.96e-4)
- TBC1D10C (TBC1 domain family member 10C): (potential, p 7.92e-4)
- TCEAL2: (potential, p 3.86e-4)
- TCF15: (potential, p 1.31e-4)
- TCP11: (potential, p 2.84e-4)
- TECR: (potential, p 5.58e-4)
- TESPA1: (potential, p 8.75e-6)
- THBS4: (potential, p 4.40e-4)
- THOC3: (potential, p 3.28e-4)
- TIGD3: (potential, p 3.49e-4)
- TIGIT: (potential, p 6.67e-5)
- TIMM8A: (potential, p 6.35e-5)
- TIMM8B: (potential, p 1.33e-4)
- TLDC2: (potential, p 8.64e-5)
- TLE5: (potential, p 7.45e-4)
- TLR1: (potential, p 9.37e-4)
- TMC8: (potential, p 2.06e-6)
- TMEM130: (potential, p 6.62e-4)
- TMEM131L: (potential, p 6.94e-4)
- TMEM141: (potential, p 3.49e-4)
- TMPRSS4: (potential, p 7.26e-4)
- TNFRSF13C: (potential, p 1.81e-4)
- TOX: (potential, p 1.87e-4)
- TRAPPC5 (trafficking protein particle complex subunit 5): (potential, p 6.47e-5)
- TRAT1: (potential, p 5.68e-4)
- TRAV12-2: (potential, p 8.65e-4)
- TRBV2: (potential, p 6.09e-4)
- TREX1: (potential, p 2.25e-5)
- TREX2: (potential, p 3.91e-4)
- TRGV10: (potential, p 2.97e-4)
- TRIM54: (potential, p 5.91e-4)
- TRIM69: (potential, p 2.32e-4)
- TRIM73: (potential, p 6.08e-5)
- TYK2 (tyrosine kinase 2): (potential, p 5.22e-5)
- UBAC1 (UBA domain containing 1): (potential, p 9.97e-4)
- UBD (ubiquitin like modifier D): (potential, p 3.70e-4)
- UBL5: (potential, p 1.83e-4)
- UBL7: (potential, p 8.69e-6)
- UCP2: (potential, p 6.93e-5)
- UGT1A6: (potential, p 2.79e-4)
- UGT2A1 (UDP glucuronosyltransferase family 2 member A1 complex locus): (potential, p 4.09e-4)
- UQCR10: (potential, p 3.25e-4)
- UQCR11 (ubiquinol-cytochrome c reductase, complex III subunit XI): (potential, p 6.24e-4)
- UQCRFS1 (ubiquinol-cytochrome c reductase, Rieske iron-sulfur polypeptide 1): (potential, p 3.67e-4)
- VAC14: (potential, p 9.39e-4)
- VIL1: (potential, p 2.94e-4)
- VIPR2: (potential, p 7.12e-5)
- VPS29: (potential, p 9.54e-4)
- WDR38: (potential, p 3.07e-5)
- WDR90: (potential, p 9.62e-4)
- WNT2B: (potential, p 7.17e-4)
- WNT3A: (potential, p 2.02e-8)
- XAB2: (potential, p 1.32e-4)
- XRCC6: (potential, p 6.58e-4)
- ZAP70: (potential, p 1.96e-4)
- ZMAT1: (potential, p 1.92e-5)
- ZMYND10: (potential, p 9.41e-4)
- ZMYND15: (potential, p 1.20e-4)
- ZNF232: (potential, p 5.82e-5)
- ZNG1F: (potential, p 6.59e-4)
- ZNHIT3: (potential, p 1.13e-4)
